Organism: Mus musculus
Source: miEAA, GO Annotations indirect mature

microRNAs (210):
mmu-let-7b-5p, mmu-let-7e-5p, mmu-miR-100-5p, mmu-miR-105, mmu-miR-106a-5p, mmu-miR-106b-5p, mmu-miR-10a-5p, mmu-miR-10b-5p, mmu-miR-1187, mmu-miR-1192, mmu-miR-1195, mmu-miR-1197-3p, mmu-miR-1198-5p, mmu-miR-1199-5p, mmu-miR-124-3p, mmu-miR-124-5p, mmu-miR-125b-5p, mmu-miR-1264-3p, mmu-miR-129-1-3p, mmu-miR-129-2-3p, mmu-miR-129-5p, mmu-miR-1306-5p, mmu-miR-130a-3p, mmu-miR-130b-3p, mmu-miR-132-3p,
mmu-miR-133a-3p, mmu-miR-136-5p, mmu-miR-138-5p, mmu-miR-139-5p, mmu-miR-140-5p, mmu-miR-149-5p, mmu-miR-150-5p, mmu-miR-151-5p, mmu-miR-155-5p, mmu-miR-15a-5p, mmu-miR-17-5p, mmu-miR-181a-5p, mmu-miR-186-5p, mmu-miR-188-5p, mmu-miR-1894-5p, mmu-miR-1896, mmu-miR-18a-5p, mmu-miR-1912-3p, mmu-miR-192-5p, mmu-miR-1927, mmu-miR-1946a, mmu-miR-1955-5p, mmu-miR-1971, mmu-miR-1981-5p, mmu-miR-199a-3p,
mmu-miR-199a-5p, mmu-miR-199b-3p, mmu-miR-19a-3p, mmu-miR-19b-3p, mmu-miR-1a-3p, mmu-miR-1b-5p, mmu-miR-206-3p, mmu-miR-20a-5p, mmu-miR-20b-5p, mmu-miR-210-3p, mmu-miR-212-3p, mmu-miR-212-5p, mmu-miR-22-3p, mmu-miR-223-3p, mmu-miR-24-3p, mmu-miR-26a-5p, mmu-miR-28a-5p, mmu-miR-290a-5p, mmu-miR-291a-3p, mmu-miR-291b-3p, mmu-miR-292a-5p, mmu-miR-294-3p, mmu-miR-295-3p, mmu-miR-297a-5p, mmu-miR-297b-3p,
mmu-miR-297b-5p, mmu-miR-297c-5p, mmu-miR-298-5p, mmu-miR-29a-3p, mmu-miR-29b-3p, mmu-miR-301a-3p, mmu-miR-301b-3p, mmu-miR-302a-3p, mmu-miR-302b-3p, mmu-miR-302d-3p, mmu-miR-3059-5p, mmu-miR-3064-5p, mmu-miR-3065-5p, mmu-miR-3074-5p, mmu-miR-3080-3p, mmu-miR-3082-5p, mmu-miR-3083-5p, mmu-miR-3085-3p, mmu-miR-3089-5p, mmu-miR-3090-5p, mmu-miR-3095-3p, mmu-miR-3097-5p, mmu-miR-30e-5p, mmu-miR-31-5p, mmu-miR-3100-3p,
mmu-miR-3109-3p, mmu-miR-3110-5p, mmu-miR-323-3p, mmu-miR-324-3p, mmu-miR-324-5p, mmu-miR-326-3p, mmu-miR-327, mmu-miR-329-3p, mmu-miR-335-3p, mmu-miR-338-3p, mmu-miR-339-5p, mmu-miR-340-5p, mmu-miR-342-3p, mmu-miR-344d-3p, mmu-miR-344e-3p, mmu-miR-346-3p, mmu-miR-3473b, mmu-miR-3473c, mmu-miR-34b-5p, mmu-miR-362-3p, mmu-miR-362-5p, mmu-miR-370-3p, mmu-miR-377-3p, mmu-miR-378a-3p, mmu-miR-3964,
mmu-miR-410-3p, mmu-miR-421-3p, mmu-miR-425-5p, mmu-miR-448-3p, mmu-miR-463-3p, mmu-miR-466a-3p, mmu-miR-466a-5p, mmu-miR-466b-3p, mmu-miR-466c-3p, mmu-miR-466d-3p, mmu-miR-466d-5p, mmu-miR-466e-3p, mmu-miR-466e-5p, mmu-miR-466f, mmu-miR-466f-3p, mmu-miR-466f-5p, mmu-miR-466h-5p, mmu-miR-466i-3p, mmu-miR-466i-5p, mmu-miR-466j, mmu-miR-466k, mmu-miR-466l-5p, mmu-miR-466m-3p, mmu-miR-466m-5p, mmu-miR-466n-3p,
mmu-miR-466n-5p, mmu-miR-466o-3p, mmu-miR-466p-3p, mmu-miR-466p-5p, mmu-miR-466q, mmu-miR-467f, mmu-miR-467g, mmu-miR-471-3p, mmu-miR-488-3p, mmu-miR-490-3p, mmu-miR-494-3p, mmu-miR-495-3p, mmu-miR-501-5p, mmu-miR-503-5p, mmu-miR-5101, mmu-miR-5107-5p, mmu-miR-511-3p, mmu-miR-5125, mmu-miR-5126, mmu-miR-5127, mmu-miR-5135, mmu-miR-539-5p, mmu-miR-541-5p, mmu-miR-542-3p, mmu-miR-546,
mmu-miR-568, mmu-miR-590-3p, mmu-miR-653-5p, mmu-miR-654-3p, mmu-miR-664-3p, mmu-miR-665-3p, mmu-miR-666-3p, mmu-miR-669b-5p, mmu-miR-669c-3p, mmu-miR-669f-3p, mmu-miR-669i, mmu-miR-669j, mmu-miR-669m-3p, mmu-miR-669m-5p, mmu-miR-672-3p, mmu-miR-691, mmu-miR-692, mmu-miR-695, mmu-miR-703, mmu-miR-704, mmu-miR-706, mmu-miR-708-5p, mmu-miR-709, mmu-miR-721, mmu-miR-758-3p,
mmu-miR-759, mmu-miR-7b-5p, mmu-miR-804, mmu-miR-876-5p, mmu-miR-883a-3p, mmu-miR-883b-3p, mmu-miR-9-5p, mmu-miR-93-5p, mmu-miR-99a-5p, mmu-miR-99b-5p

microRNA set: multicellular organism growth (GO:0035264)
